Organism: Homo sapiens
Source: Enrichr library DisGeNET
Set type: genes associated with a disease
Resource: https://www.disgenet.org

Genes (13):
CALB2, DICER1, FOXL2, FSHR, GNAS, IGHV1-12, LGR6, NR5A1, QRSL1, STK11, TGFBR3, TP53, WT1

Gene set: Sex Cord-Stromal Tumor
